Organism: Homo sapiens
Source: Enrichr library Rare Diseases AutoRIF ARCHS4 Predictions
Set type: genes associated with a disease
Resource: https://amp.pharm.mssm.edu/geneshot/

Genes (200):
PLAUR TNFRSF1A NINJ1 RELT CD53 ISY1-RAB43 HLA-DRB1 PLEKHO2 TEP1 LITAF TBXAS1 ANXA11 CSF1R MAPKAPK2 KHNYN TNFRSF1B LAMP1 CYBA GAA OAZ1 PSAP TYMP OGFR RXRA STAT6
CCR1 RELB HLA-A LAPTM5 CHMP4B TYK2 CYTH1 PARP10 RAB35 PTPN6 SHKBP1 MOGS ARHGEF2 VASP CXCL16 PPIF OSCAR HLA-B GNAI2 GPSM3 PIM3 ZC3H12A MVP CD86 FBRS
TMBIM1 THEMIS2 PPP6R1 FLII PNPLA6 TAGLN2 PIK3AP1 TLN1 ARHGAP4 TMEM127 SQOR EML3 RIN3 IKBKG SEPTIN9 IFNGR2 RHOG LRP10 NOD2 CTSZ LGALS9 GRK2 CEBPB TCIRG1 CYTH4
HCK WDR81 NFKBIE GRN NUCB1 PIK3R5 MOB3C CD68 DPP7 BCL3 PLCB2 CSK MPEG1 FMNL1 CAPG FOSL2 MAN2B1 PPM1M LYN HLA-DPB1 APH1A TGOLN2 CTSH ARHGAP45 GMIP
ELF4 WIPF1 MAP3K11 AMPD3 CCR5 TPP1 ZDHHC5 GAK RAPGEF1 ARRB2 TOM1 PPP1R18 SZRD1 TFEB TNFRSF14 PLEKHM2 FERMT3 CTSD NFKB2 NCKAP1L AP5Z1 MYO9B CLCN7 SUN2 FURIN
IRF5 CD4 TGFB1 SBNO2 SH3BP1 MAP2K3 GRB2 MAP3K3 FCGRT EHBP1L1 NCF2 DOCK2 NFKB1 TICAM1 TAP1 C1QC USF2 IL4R PLEKHO1 CD14 ELL WDR1 FCER1G SPI1 TNFSF13
SIGLEC9 DNM2 ARHGAP30 STK40 SLC15A3 EMILIN2 PACSIN2 TFE3 ZYX CTSS TWF2 SDF4 PILRA HLA-DMB ARAP1 ITGAX UNC93B1 HCLS1 C3AR1 TNIP1 CAPZB STX11 CTSA UNC13D ABCD1
EFHD2 RPS6KA1 RNF19B MGAT1 TRIM25 TBC1D2B LILRB2 PRKCD STXBP2 GRINA ARPC1B WAS NPL IFI30 HLA-E LILRB4 RAB5C AP5B1 IL10RA ARHGAP27 KLF13 MYO1G LCP1 EHD1 CTDSP1

Gene set: Keshan disease
